Organism: Mus musculus
Source: Gene Ontology annotations
Aspect: cellular component
Evidence codes: IBA biological aspect of ancestor; IDA direct assay; IEA electronic annotation; ISO sequence orthology; ISS sequence or structural similarity

Genes annotated directly (17):
- Alg1 (ALG1 chitobiosyldiphosphodolichol beta-mannosyltransferase): is active in, ISS
- Alg13 (asparagine-linked glycosylation 13): is active in, ISS; ISO
- Alg14 (asparagine-linked glycosylation 14): is active in, ISS; IEA; ISO
- Alg2 (ALG2 alpha-1,3/1,6-mannosyltransferase): is active in, ISS; IEA; ISO
- Degs1 (delta 4-desaturase, sphingolipid 1): is active in, ISO
- Degs1l (delta 4-desaturase, sphingolipid 1 like): is active in, ISO
- Epm2a (epilepsy, progressive myoclonic epilepsy, type 2 gene alpha): located in, IDA PMID:15102711; IEA
- Epm2aip1 (EPM2A interacting protein 1): located in, IDA PMID:15102711
- Fdft1 (farnesyl diphosphate farnesyl transferase 1): is active in, IDA PMID:3189812
- Gm6993 (predicted gene 6993): is active in, ISO
- Hmgcr (3-hydroxy-3-methylglutaryl-Coenzyme A reductase): is active in, IDA PMID:22863805
- Itpr3 (inositol 1,4,5-triphosphate receptor 3): located in, IDA PMID:21030605
- Lss (lanosterol synthase): is active in, IDA PMID:21818119
- Pkd2 (polycystin 2, transient receptor potential cation channel): located in, IEA; ISO
- Plpp6 (phospholipid phosphatase 6): is active in, ISO PMID:16464866
- Ptpn1 (protein tyrosine phosphatase, non-receptor type 1): located in, IEA; ISO
- Sqle (squalene epoxidase): is active in, IDA PMID:17374357

Genes annotated directly: is active in, IEA; ISO (10):
Sptlc2, Sptlc1, Kdsr, Vapa, Cers1, Cers2, Alg5, Cers4, Cers5, Sptssa

Genes annotated directly: is active in, IBA | located in, ISS; IEA; ISO (6):
Sppl2b, Sppl3, H13, Sppl2c, Otulinl, Sppl2a

Further genes annotated to more specific terms (5):
- Gnrh1 (gonadotropin releasing hormone 1)
- Rpl27 (ribosomal protein L27)
- Rps26 (ribosomal protein S26)
- Rps28 (ribosomal protein S28)
- Rps29 (ribosomal protein S29)

GO term: cytoplasmic side of endoplasmic reticulum membrane
The leaflet of the endoplasmic reticulum membrane that faces the cytoplasm, including any protein embedded in, attached to, or peripherally associated with it.
Identifier: GO:0098554
Parent terms: is a cytoplasmic side of membrane; part of endoplasmic reticulum membrane
Child terms with annotated genes: cytoplasmic side of rough endoplasmic reticulum membrane (7)
